GO term: notochord development
Species: Macaca mulatta
Database: Gene Ontology annotations
Description: The process whose specific outcome is the progression of the notochord over time, from its formation to the mature structure. The notochord is a mesoderm-derived structure located ventral of the developing nerve cord. In vertebrates, the notochord serves as a core around which other mesodermal cells form the vertebrae. In the most primitive chordates, which lack vertebrae, the notochord persists as a substitute for a vertebral column.
Identifier: GO:0030903
Parent terms: is a embryonic organ development
Child terms with annotated genes: notochord morphogenesis (2)
Aspect: biological process
Evidence codes: IEA electronic annotation

Genes annotated directly: involved in, IEA (4):
- ID3 (inhibitor of DNA binding 3)
- SOX9 (SRY-box transcription factor 9)
- COBL (cordon-bleu WH2 repeat protein)
- COL2A1 (collagen type II alpha 1 chain)

Further genes annotated to more specific terms (2):
CRB2, PPP1R35
